# SLC35B4

Organism: Homo sapiens
Source: miEAA, NPInter mature

microRNAs (37):
- hsa-miR-382-3p
- hsa-miR-27b-3p
- hsa-miR-214-3p
- hsa-miR-130a-3p
- hsa-miR-2276-3p
- hsa-miR-182-3p
- hsa-miR-181c-3p
- hsa-miR-4291
- hsa-miR-497-3p
- hsa-miR-194-5p
- hsa-miR-607
- hsa-miR-2909
- hsa-miR-136-3p
- hsa-miR-764
- hsa-miR-576-3p
- hsa-miR-181b-5p
- hsa-miR-935
- hsa-miR-377-3p
- hsa-miR-4305
- hsa-miR-548s
- hsa-miR-488-3p
- hsa-miR-23a-3p
- hsa-miR-1914-3p
- hsa-miR-4262
- hsa-miR-761
- hsa-miR-508-3p
- hsa-miR-181a-3p
- hsa-miR-655-3p
- hsa-miR-495-3p
- hsa-miR-15a-3p
- hsa-miR-744-3p
- hsa-miR-190b-5p
- hsa-miR-23b-3p
- hsa-miR-15b-3p
- hsa-miR-181d-5p
- hsa-miR-623
- hsa-miR-190a-5p
